Moderate sensorineural hearing impairment
Homo sapiens, DisGeNET, all sources

UMLS: C4024664
Class: Finding

Score 0.1 to 0.3 (34):
- AGTR2 (angiotensin II receptor type 2)
- CLCN4 (Cl-/H+ antiporter 4)
- DLG3 (discs large MAGUK scaffold protein 3)
- DMD (dystrophin)
- ACSL4 (acyl-CoA synthetase long chain family member 4)
- GDI1 (GDP dissociation inhibitor 1)
- HCFC1 (host cell factor C1)
- MECP2 (methyl-CpG binding protein 2)
- PAK3 (p21 (RAC1) activated kinase 3)
- PKD1 (polycystin 1, transient receptor potential channel interacting)
- RPS6KA3 (ribosomal protein S6 kinase A3)
- SYP (synaptophysin)
- TSPAN7 (tetraspanin 7)
- ZNF711 (ZFX family zinc finger ZNF711)
- ZNF41 (zinc finger protein 41)
- USP9X (ubiquitin specific peptidase 9 X-linked)
- ARHGEF6 (Rac/Cdc42 guanine nucleotide exchange factor 6)
- FRMPD4 (FERM and PDZ domain containing 4)
- MED12 (mediator complex subunit 12)
- MID2 (midline 2)
- IL1RAPL1 (interleukin 1 receptor accessory protein like 1)
- CNKSR2 (connector enhancer of kinase suppressor of Ras 2)
- IQSEC2 (IQ motif and Sec7 domain ArfGEF 2)
- FTSJ1 (FtsJ RNA 2'-O-methyltransferase 1)
- PNPLA8 (patatin like domain 8, phospholipase A2)
- STEEP1 (STING1 ER exit protein 1)
- UPF3B (UPF3B regulator of nonsense mediated mRNA decay)
- ALG13 (ALG13 UDP-N-acetylglucosaminyltransferase subunit)
- SLC9A7 (solute carrier family 9 member A7)
- RAB39B (RAB39B, member RAS oncogene family)
- PTCHD1 (patched domain containing 1)
- ARX (aristaless related homeobox)
- ZNF81 (zinc finger protein 81)
- USP27X (ubiquitin specific peptidase 27 X-linked)
